Organism: Mus musculus
Source: Enrichr library Allen Brain Atlas
Set type: genes expressed above or below the brain average in a brain structure
Resource: http://www.brain-map.org/

Up-regulated or higher (301):
Osm, Gga3, Prss37, Rtkn2, Rel, P2ry2, Rassf6, Ddx52, Fbxo40, Sox11, Ppig, Sacm1l, Itga9, Rinl, Il7, C3ORF17, Timm10, Cklf, Lyz1, Mphosph9, Wtap, Ooep, Caprin1, Kifc3, Nr2e1,
Helq, Mep1b, Trim72, Kbtbd3, Ccr9, Itpr2, Lrba, Six6, Cables2, Drc2, Itga2, Mrpl46, H1f3, Brf2, Rpa2, Slc29a2, Vsx1, Crygn, C18ORF8, Ndufb2, Pemt, Mafk, Pjvk, Rpain, Timm8a1,
S100a13, Tspan12, Rbak, Smc6, Ufd1, Rp1, Ctsw, Lyzl6, Coq10a, Syt3, Rpp30, Pkp1, Ms4a5, Hmgxb4, Hormad1, Etfrf1, Fbxw10, Lypd4, Kcnj1, Nrg3, Trex2, Nhs, Cfap70, Iah1, Mcf2,
Mogs, SIGLEC8, C16ORF54, Ak8, Odf1, Fgf16, Tas1r1, Elmod2, Il13ra2, Mrpl54, Fchsd2, Sele, Tyms, Apol8, Gata1, Plekha8, Nhlrc1, Eci2, Ggps1, Gmppb, Has3, Brca1, Zdhhc1, Agtr2, Rragb,
Ptger1, Smad6, Prmt3, Ogdhl, Unc5cl, Slc7a10, Mrpl22, Rxfp2, Ccr4, Jkamp, Fam185a, Gpr107, Fes, Scrib, Tet3, Cyp7a1, Tbc1d2b, Akap14, Krt13, Or10w1, Zfp511, Esrrg, Fbxo5, Sprr3, Atf1,
Lrrc43, Gsdmd, Fut9, Asb17, Khk, Rnf128, Kcnrg, Stk31, Tsen15, Dis3, Dnmt3b, Sco1, Pcdh9, Cfl2, ZNF454, Shisal2b, Parp2, Pcyox1l, Zfp367, Shcbp1, Mrpl47, Nipbl, Itgax, Plcd4, ZNF519,
Sox17, Fgd1, Tff3, Aanat, Gmnn, Metap1, Aoc2, C9ORF116, Golim4, Senp5, Dio1, Dmrt3, Erbb3, Gmpr, ZNF444, C1ORF158, Mrm3, Klk14, Ubr1, Slc2a8, Nif3l1, Fam111a, Rgs13, Hars1, Abca1,
Ssbp1, Ttc9c, Sec31a, Dlx4, Batf, Ttk, Spr, Zcrb1, Gne, Trmu, Wdr81, ZNF449, Nt5c1a, Klhl8, Lsm3, Spata21, Rft1, Vamp3, Esrrb, Igsf10, Lipt2, Ccdc126, Lpcat2, Tyw2, Fanci,
Mrpl52, Sp7, Cdkl1, Akr1e1, Pom121l2, Slc28a1, Ino80d, C3ORF20, Tnni1, Ppl, Clec4n, Gstm3, Kera, Bcl2, Gem, Gimap1-gimap5, Bche, Qtrt2, Btnl9, C9ORF64, Tnfaip3, Pard6a, Lrr1, Mrps2, Ing3,
Cmc1, Zdhhc3, Lipe, Alg14, Xk, Zfp354b, Neurog3, Plekhn1, Dach2, Caprin2, Rhbdd1, Gpr183, Megf11, Mipol1, Mbnl1, Bcas1, Lrrc26, Nod1, Ap1m2, LOC101928991, KIAA0040, Pde12, Sftpc, Ccdc42, Zcchc4,
Ccna2, Hccs, TP53BP2, Foxf1, Or13g1, Cidec, Cdx4, Gltpd2, Myo6, Eef1akmt2, Zik1, Adamts3, Plpp5, Ninj1, Aqp1, Fmo3, Zfp30, Tmem80, Gip, Zbtb6, Vgll1, Ocel1, Hhatl, Chpf, Cxxc4,
Tmem207, Wdfy4, Ggct, MAGEA11, Dmp1, Wdr59, Hibch, Rpgrip1l, Tm2d1, Hdhd3, Eral1, ZNF274, Adamts14, Tmem126b, Shroom4, Serpina12, Rad1, Rlim, Pals1, Nlrc3, Itgb1bp2, Hat1, Ccdc158, TAS2R1, Il1a,
Tmem86b

Down-regulated or lower (300):
Aadac, Actl7b, Actn2, Adcy6, Adora3, Agap2, Aknad1, Alg3, Amn, Amz1, Anks4b, Anpep, Anxa13, Ap4m1, Arf3, Armc5, Arpp21, Arr3, Astn1, Bdnf, Bnip2, Boll, Bspry, C1QTNF9B, C3ar1,
Cacna1e, Cadps2, Calb1, Camk2a, Cav3, Cbx7, Ccnb2, Ccnd1, Cd300e, Cd3d, Cd5l, Cd86, Cdc42ep2, Cdc42ep5, Cdh11, Celf5, Chst14, Ciao3, Cimap1a, Cldn6, Cldn8, Clybl, Cnga4, Col22a1, Col25a1,
COMMD3-BMI1, Cpne5, Cpne7, Crabp2, Crebzf, Crip1, Crtc2, Cst11, Cwc15, Cwf19l1, Cxcl13, Cyp26a1, Cyth2, Dagla, Dapk2, Dcaf7, Dclre1b, Dgkg, Dhfr, Dlk2, Dmbt1, Dnmt3l, Dpagt1, Eddm3b, Efhd1,
Egln3, Eif4ebp1, Eif4enif1, Enox1, Enpp3, Eps8l2, Fah, Fancl, Fasl, Fblim1, Fbxl19, Fbxw4, Fcsk, Fgd6, Flrt3, Fmo1, Fos, Foxf2, Foxg1, Fzd3, Gabrb1, Gabrd, Gap43, Garnl3, Gask1b,
Gch1, Gfpt2, Gnat2, Gpm6a, Gpr26, Gria1, Grik5, Gsto2, Gtf2a2, H2ac15, Hacd4, Haus4, Hnrnpu, Hook1, Hpcal4, Hpx, Hyal1, Igfbp5, Igfbpl1, Igsf8, Il10rb, Il13ra1, Il17b, Il34, Irf7,
Itga11, Itm2c, Jph4, Jund, Kcnb1, Kcng3, Kcnu1, Kdm4b, KIAA1211L, Krt7, Krt81, Lctl, Lhfpl2, Lhx9, Lif, Lipg, Lox, Lpar5, Lrrc3b, Lrrc40, Lsm6, Ly6h, Lyplal1, Mab21l3, Malt1,
Mansc1, Marchf3, Marveld1, Mbl2, Mcfd2, Mcm3, Mmp21, Mgat1, Mogat2, Mpo, Mpzl1, Mpzl2, Mtif2, Mustn1, Mybpc2, Mycbpap, Myod1, Myoz1, Nck2, Ncor1, Nemp1, Nlgn3, Nox4, Npy, Tec,
Nudt6, Nupr1, Nxph2, Olah, Or2t1, OR2T8, Or4k2, Or4m1, Or51d1, Osbpl3, Osgep, P2ry10, Pamr1, Pcdh1, Pcdha2, Pcdhga12, Pde4b, Pdx1, Pgap1, Pgm2, Pheta2, Plac1, Plek2, Plk5, Plscr1,
Pnliprp2, Pnrc2, Pof1b, Poglut2, Polr3f, Pprc1, Prdm9, Prkar2b, Proc, Prr9, Psmb8, Psme1, Rad51ap1, Ramp1, Rassf1, Rbm39, Rbm4b, Rcc1, Rfesd, Rims3, Rin1, Rnase13, Rnf2, Rnft2, Rtn4rl1,
Rxfp3, Sar1a, Sardh, Scgb3a2, Scn3a, Scn3b, Sebox, Sec63, Sectm1b, Sergef, Serpinb13, Setbp1, Sh3bp2, Slc14a2, Slc25a35, Slc25a38, Slc33a2, Slc36a2, Slc66a1, Slc6a7, Sltm, Snrnp70, Snx33, Spata2, Spint1,
Spmap2l, Srpx, Stag3, Sult1c2, Surf6, Svbp, Syt1, Tcea1, Tent5b, Tfap2d, Tgfb1i1, TMEM110-MUSTN1, Tmem119, Tmem144, Tmem53, Tmem91, Top2a, Trib3, Trp53rkb, Trpm1, Trpv1, Tspan10, Tssk2, Ttll3, Txndc12,
Uhrf1, Ulbp1, Unc5d, Unc93a, Ung, Unk, Usp42, Vamp2, Vav1, Vps33a, Vwde, Xpo1, Xrcc2, Zbtb2, Zbtb8b, Zc3h10, Zcchc9, Zfp207, Zfp354a, Zfp667, Zfpl1, Zmym3, ZNF644, ZNF7, ZNF778

Gene list: Lateral vestibular nucleus
